Disease: sclerocornea
Species: Mus musculus
Database: Rat Genome Database disease ontology annotations
Description: A corneal disease in which the cornea blends with sclera, resulting in clouding of the cornea.
Identifier: DOID:0060252
Synonyms: isolated congenital sclerocornea
Parent terms: is a corneal disease
Child terms with annotated genes: anterior segment dysgenesis (33)
Evidence codes: IAGP association of genotype and phenotype

Genes annotated directly (1):
- Rad54l (RAD54 like (S. cerevisiae)): IAGP from MouseDO

Further genes annotated to more specific terms (33):
Col4a1, Rarg, Pitx3, Ift140, Pitrm1, Fat4, Adamts17, Pxdn, Arhgap35, B3glct, Pax6, Cyp1b1, Ephb2, Prpf8, Oca2, Tsc1, Vsx1, Dab1, Foxe3, Itpr1, Pitx2, Bcor, Foxc1, Gja8, Caprin2,
Rbp4, Mug5, Ptch1, Bmp4, Ryr1, Eya1, Fat1, Myoc
